Organism: Homo sapiens
Source: Enrichr library Rummagene signatures
Set type: gene sets mined from supplementary tables of open-access papers
Resource: https://rummagene.com/

Labelled down (28):
CEBPG SLC14A1 DNAJC12 CDK18 BCAT2 ALDH6A1 PPP1R1C ASB18 SLC45A3 TST MYL12B PDLIM1 HBA2 FBXO48 ECH1 HBA1 MAP2K6 ETFDH NOTUM CDIN1 BEND5 FLRT3 MYL12A CTXN3 ENAM
KCNB1 ANKRD2 DCXR

Gene set: PMC6503873-aging-11-101904-s002.xlsx-Y Vs O CON-Unique Elderly Down-Regulated
Study: PMC6503873
